Gene list: pdha1
Species: Homo sapiens
Database: Harmonizome dataset GeneRIF Biological Term Annotations
Description: pyruvate dehydrogenase (lipoamide) alpha 1. The pyruvate dehydrogenase (PDH) complex is a nuclear-encoded mitochondrial multienzyme complex that catalyzes the overall conversion of pyruvate to acetyl-CoA and CO(2), and provides the primary link between glycolysis and the tricarboxylic acid (TCA) cycle. The PDH complex is composed of multiple copies of three enzymatic components: pyruvate dehydrogenase (E1), dihydrolipoamide acetyltransferase (E2) and lipoamide dehydrogenase (E3). The E1 enzyme is a heterotetramer of two alpha and two beta subunits. This gene encodes the E1 alpha 1 subunit containing the E1 active site, and plays a key role in the function of the PDH complex. Mutations in this gene are associated with pyruvate dehydrogenase E1-alpha deficiency and X-linked Leigh syndrome. Alternatively spliced transcript variants encoding different isoforms have been found for this gene.[provided by RefSeq, Mar 2010] (NCBI Entrez Gene Database, 5160)
Set type: biological term
Association: gene-biological term associations from literature-supported statements describing functions of genes
Measurement: association by literature curation

Genes (4):
PDHB, HK2, PDHA1, PDHA2
